GO term: proximal dendrite
Species: Canis lupus familiaris
Database: Gene Ontology annotations
Description: The dendrite of the dendritic tree that is closest to the neuronal cell body (the soma).
Identifier: GO:1990635
Parent terms: is a dendrite
Aspect: cellular component
Evidence codes: IBA biological aspect of ancestor; IEA electronic annotation

Genes annotated directly (1):
- GIGYF2 (GRB10 interacting GYF protein 2): is active in, IBA | located in, IEA
